Organism: Homo sapiens
Source: Harmonizome dataset GO Biological Process Annotations 2015
Set type: biological process

Genes (272):
IL23A, RB1, LOC102725035, SASH3, GPR55, RASSF2, TWIST2, PTPN6, GAS6, PDCD2, PGLYRP4, CASP8, JUN, FOXO3, DLL1, SPI1, IFNL1, FOS, IL34, HLA-DOA, APC, SENP1, ETS1, NFKBIA, FOXP1,
ZNF675, IL7, IRF4, IL2RA, IL3, IRF1, CD83, IL12RB1, ZNF16, N4BP2L2, STAT5B, TAL1, THPO, NRARP, RBFOX2, FSTL3, LMO2, LCK, LEO1, CSF3, IL7R, NKAP, HAX1, IL2, FLT3,
RAG1, ATXN1L, PGLYRP1, MEF2C, CTNNB1, TRAF6, PTPN2, OCSTAMP, HMGB3, MYB, GATA3, RC3H1, SOX13, STAT5A, ACVR1B, TMEM176B, IFNA2, FOXC1, PRXL2A, MAFB, PNP, CCL19, ERBB2, SYK, IL12B,
KLF10, PF4, CD101, DTX1, TESC, RAB7B, SOCS5, CD74, RIPK2, FOXP3, CYLD, NOTCH1, ZAP70, ACE, VNN1, ZC3H8, SLC46A2, ARNT, PRELID1, ZFPM1, INHBA, LYN, FAS, PAF1, RUNX1,
TYROBP, GATA1, ITPKB, MIXL1, NCKAP1L, BCL6, SPINK5, ATP11C, TOB2, ESRRA, SMAP1, INPP4B, IL23R, ADIPOQ, GLI3, BGLAP, PGLYRP3, AXL, ACIN1, C1QC, KMT2E, ANKRD54, KDM1A, IL36R, KLF13,
HOXA9, TLR4, EIF2AK2, IKZF1, CTLA4, IL4, MEIS1, BMP4, TMEM176A, ZBTB1, CARMIL2, RCOR1, FBXO7, CD27, FADD, CD80, MEIS2, IL5, RIPK1, ADAM8, TNFSF11, CAMK4, CEBPB, SCIN, SIGLEC15,
CIB1, PRKCA, FOXN1, IL20, PURB, INHA, NDFIP1, CLPTM1, TFE3, HMGB2, TGFBR2, IL27, ZBTB16, PTK2B, FSHR, RORC, IRF7, TESPA1, FES, CD2, PRDM1, GNAS, PCID2, IL12A, CTNNBIP1,
AP3D1, HIF1A, LILRB4, ASXL2, IL17A, TLR3, IL15, CUL4A, CARTPT, PPP2R3C, FLCN, CA2, JAK3, LEP, LIF, HOXA5, PRKCZ, TNFSF9, L3MBTL1, IL21, CCL3, CTR9, HOXB8, CREB1, GLI2,
CSF1, FSHB, GABPA, XBP1, FOXJ1, ZFP36, ATP6AP1, DCSTAMP, TMEM64, TNFSF4, CD46, CDK6, ISG15, LDB1, MTOR, TNF, PRMT1, ACVR2A, FLT3LG, NFAM1, HLX, CDC73, OGT, IKZF3, MYC,
PPARGC1B, NF1, PIK3R1, HES5, ID2, LRRC17, EGR3, MAPK14, HOXA7, IHH, ZBTB46, SART1, BAD, CARD11, IFNB1, FNIP1, CCR1, RNF41, HES1, MITF, IL36B, IL6, SHH, SFRP1, LEF1,
SKIC8, GATA2, NFKBID, BTK, IFNG, HLA-G, IL4R, PGLYRP2, CD86, ADA, RBM15, THOC5, GPR68, KITLG, LTF, ZEB1, RARA, APCS, SOD1, JAG1, AP3B1, LILRB1

Set: regulation of hemopoiesis
Any process that modulates the frequency, rate or extent of hemopoiesis. (Gene Ontology, GO_1903706)
Link: http://amigo.geneontology.org/amigo/term/GO:1903706
